Organism: Rattus norvegicus
Source: PTMsigDB
Category: disease-associated sites curated by PhosphoSitePlus

Proteins with sites that go up (9):
- Rps6kb1 (ribosomal protein S6 kinase B1): T412 up; PMID 20943765
- Oprm1 (opioid receptor, mu 1): T370 up; PMID 26713421
- Per2 (period circadian regulator 2): S662 up; PMID 35227001
- Q6LED0: K9-ac up
- Rela (RELA proto-oncogene, NF-kB subunit): K310-ac up
- Cryab (crystallin, alpha B): S19 up; S45 up; S59 up; PMID 24349305
- P19332: S513 up
- Ubtf (upstream binding transcription factor): S389 up; PMID 20943765
- Aqp2 (aquaporin 2): S256 up; PMID 18029369

Proteins with sites that go down (3):
- Crtc2 (CREB regulated transcription coactivator 2): S171 down; PMID 32020874
- Gsk3b (glycogen synthase kinase 3 beta): S9 down; PMID 20398714
- Vasp (vasodilator-stimulated phosphoprotein): S236 down; PMID 33772737

Proteins with sites that go both ways (2):
- Nos3 (nitric oxide synthase 3): S1176 down; S1176-gl up; PMID 16085713
- Sik1 (salt-inducible kinase 1): T182 down; S577 up; PMID 32020874

Signature: diabetes mellitus
